Organism: Homo sapiens
Source: GenCC gene-disease validity submissions

Genes (1):
- BAG5 (BAG cochaperone 5): moderate (autosomal recessive, Ambry Genetics); moderate (autosomal recessive, ClinGen) PMID:35044787 PMID:35288587; strong (autosomal recessive, Labcorp Genetics (formerly Invitae)) PMID:35044787; strong (autosomal recessive, PanelApp Australia) PMID:35044787

Disease: cardiomyopathy, dilated, 2F
Identifier: MONDO:0030680
